Organism: Caenorhabditis elegans
Source: Gene Ontology annotations
Aspect: molecular function
Evidence codes: IBA biological aspect of ancestor; IEA electronic annotation

Genes annotated directly (1):
- bre-3: enables, IEA; IBA

GO term: beta-1,4-mannosyltransferase activity
Catalysis of the transfer of a mannose residue to an oligosaccharide, forming a beta-(1->4) linkage.
Identifier: GO:0019187
Parent terms: is a mannosyltransferase activity
